Phenotype: Hearing abnormality
Species: Homo sapiens
Database: Human Phenotype Ontology gene annotations
Description: An abnormality of the sensory perception of sound.
Identifier: HP:0000364
Synonyms: Abnormal hearing
Parent terms: is a Abnormal ear physiology
Child terms with annotated genes: Tinnitus (71); Hearing impairment (1649); Abnormal speech discrimination (5)
Further genes annotated only to more specific terms: 1632

Genes with this phenotype in their diseases (43):
- ABCA12 (ATP binding cassette subfamily A member 12): Harlequin ichthyosis (ORPHA:457, very frequent)
- BDNF (brain derived neurotrophic factor): WAGR syndrome (ORPHA:893, frequent)
- BRCA1 (BRCA1 DNA repair associated): Fanconi anemia (ORPHA:84, occasional)
- BRCA2 (BRCA2 DNA repair associated): Fanconi anemia (ORPHA:84, occasional)
- BRIP1 (BRCA1 interacting DNA helicase 1): Fanconi anemia (ORPHA:84, occasional)
- CHRNG (cholinergic receptor nicotinic gamma subunit): Autosomal recessive multiple pterygium syndrome (ORPHA:2990, occasional)
- COL11A1 (collagen type XI alpha 1 chain): Fibrochondrogenesis (ORPHA:2021, frequent)
- COL11A2 (collagen type XI alpha 2 chain): Fibrochondrogenesis (ORPHA:2021, frequent)
- ERCC4 (ERCC excision repair 4, endonuclease catalytic subunit): Fanconi anemia (ORPHA:84, occasional)
- FAAP100 (FA core complex associated protein 100): Fanconi anemia (ORPHA:84, occasional)
- FANCA (FA complementation group A): Fanconi anemia (ORPHA:84, occasional)
- FANCB (FA complementation group B): Fanconi anemia (ORPHA:84, occasional)
- FANCC (FA complementation group C): Fanconi anemia (ORPHA:84, occasional)
- FANCD2 (FA complementation group D2): Fanconi anemia (ORPHA:84, occasional)
- FANCE (FA complementation group E): Fanconi anemia (ORPHA:84, occasional)
- FANCF (FA complementation group F): Fanconi anemia (ORPHA:84, occasional)
- FANCG (FA complementation group G): Fanconi anemia (ORPHA:84, occasional)
- FANCI (FA complementation group I): Fanconi anemia (ORPHA:84, occasional)
- FANCL (FA complementation group L): Fanconi anemia (ORPHA:84, occasional)
- FANCM (FA complementation group M): Fanconi anemia (ORPHA:84, occasional)
- FGFR2 (fibroblast growth factor receptor 2): Cutis gyrata-acanthosis nigricans-craniosynostosis syndrome (ORPHA:1555, very frequent)
- GNAQ (G protein subunit alpha q): Sturge-Weber syndrome (ORPHA:3205, occasional)
- HGD (homogentisate 1,2-dioxygenase): Alkaptonuria (ORPHA:56, very frequent)
- ITPR1 (inositol 1,4,5-trisphosphate receptor type 1): Aniridia-cerebellar ataxia-intellectual disability syndrome (ORPHA:1065, occasional)
- MAD2L2 (mitotic arrest deficient 2 like 2): Fanconi anemia (ORPHA:84, occasional)
- MEN1 (menin 1): Insulinoma (ORPHA:97279, occasional)
- MYH3 (myosin heavy chain 3): Autosomal recessive multiple pterygium syndrome (ORPHA:2990, occasional)
- NBN (nibrin): Nijmegen breakage syndrome (ORPHA:647, very frequent)
- NOG (noggin): tarsal-carpal coalition syndrome (OMIM:186570, 1/20)
- PALB2 (partner and localizer of BRCA2): Fanconi anemia (ORPHA:84, occasional)
- PAX6 (paired box 6): WAGR syndrome (ORPHA:893, frequent); Aniridia-cerebellar ataxia-intellectual disability syndrome (ORPHA:1065, occasional)
- POLR3A (RNA polymerase III subunit A): Wiedemann-Rautenstrauch syndrome (ORPHA:3455, frequent)
- RAD51 (RAD51 recombinase): Fanconi anemia (ORPHA:84, occasional)
- RAD51C (RAD51 paralog C): Fanconi anemia (ORPHA:84, occasional)
- RFWD3 (ring finger and WD repeat domain 3): Fanconi anemia (ORPHA:84, occasional)
- RUNX2 (RUNX family transcription factor 2): Cleidocranial dysplasia (ORPHA:1452, frequent)
- SLX4 (SLX4 structure-specific endonuclease subunit): Fanconi anemia (ORPHA:84, occasional)
- TRIM33 (tripartite motif containing 33): Dislocation of the hip-dysmorphism syndrome (ORPHA:2412, frequent)
- UBE2T (ubiquitin conjugating enzyme E2 T): Fanconi anemia (ORPHA:84, occasional)
- UNC13A (unc-13 homolog A): neurodevelopmental disorder with hypotonia, epilepsy, and absent speech (OMIM:621455, 1/1)
- WT1 (WT1 transcription factor): WAGR syndrome (ORPHA:893, frequent)
- XRCC2 (X-ray repair cross complementing 2): Fanconi anemia (ORPHA:84, occasional)
- YY1 (YY1 transcription factor): Insulinoma (ORPHA:97279, occasional)

Genes in whose patients this phenotype was looked for and not seen (9):
- CLCN6 (Cl-/H+ antiporter 6): neuronal ceroid lipofuscinosis 15 (OMIM:619173, 0/3)
- CRTAP (cartilage associated protein): osteogenesis imperfecta type 7 (OMIM:610682, 0/8)
- EDN1 : question mark ears, isolated (OMIM:612798, 0/2)
- EPS8L3 (EPS8 signaling adaptor L3): hypotrichosis 5 (OMIM:612841, 0/9)
- FKBP10 (FKBP prolyl isomerase 10): Bruck syndrome 1 (OMIM:259450, 0/2)
- KCNQ1 : long QT syndrome 1 (OMIM:192500, 0/6)
- RFC1 : cerebellar ataxia with neuropathy and bilateral vestibular areflexia syndrome (OMIM:614575, 0/27)
- SPARC (secreted protein acidic and cysteine rich): osteogenesis imperfecta type 17 (OMIM:616507, 0/2)
- TSPEAR : ectodermal dysplasia 14, hair/tooth type with or without hypohidrosis (OMIM:618180, 0/5)
